# SPRY2

Organism: Homo sapiens
Source: miEAA, NPInter mature

microRNAs (132):
hsa-miR-33a-3p, hsa-miR-3145-3p, hsa-miR-3681-3p, hsa-miR-424-3p, hsa-miR-1284, hsa-miR-586, hsa-miR-1231, hsa-miR-4288, hsa-miR-148b-3p, hsa-miR-330-3p, hsa-miR-524-3p, hsa-miR-568, hsa-miR-1271-5p, hsa-miR-371a-3p, hsa-miR-2053, hsa-miR-2054, hsa-miR-579-3p, hsa-miR-297, hsa-miR-455-3p, hsa-miR-19b-1-5p, hsa-miR-300, hsa-miR-590-3p, hsa-miR-107, hsa-miR-532-3p, hsa-miR-199a-3p,
hsa-miR-27a-3p, hsa-miR-452-3p, hsa-miR-491-3p, hsa-miR-498-5p, hsa-miR-129-2-3p, hsa-miR-643, hsa-miR-889-3p, hsa-miR-513b-5p, hsa-miR-599, hsa-miR-31-3p, hsa-miR-543, hsa-miR-508-3p, hsa-miR-23b-3p, hsa-miR-216a-3p, hsa-miR-527, hsa-miR-1183, hsa-miR-518a-3p, hsa-miR-1301-3p, hsa-miR-518c-3p, hsa-miR-138-2-3p, hsa-miR-1283, hsa-miR-187-3p, hsa-miR-374a-3p, hsa-miR-1299, hsa-miR-148a-3p,
hsa-miR-582-3p, hsa-miR-1272, hsa-miR-1227-3p, hsa-miR-363-3p, hsa-miR-338-3p, hsa-miR-4307, hsa-miR-19b-2-5p, hsa-miR-2113, hsa-miR-454-3p, hsa-miR-561-3p, hsa-miR-335-3p, hsa-miR-557, hsa-miR-128-3p, hsa-miR-374b-3p, hsa-miR-205-3p, hsa-miR-620, hsa-miR-381-3p, hsa-miR-1270, hsa-miR-1914-3p, hsa-miR-548c-3p, hsa-miR-369-3p, hsa-miR-301a-3p, hsa-miR-183-3p, hsa-miR-2052, hsa-miR-576-3p,
hsa-miR-145-3p, hsa-miR-2276-3p, hsa-miR-423-3p, hsa-miR-450b-3p, hsa-miR-378a-3p, hsa-miR-3149, hsa-miR-125b-2-3p, hsa-miR-1279, hsa-miR-103a-2-5p, hsa-miR-326, hsa-miR-1297, hsa-miR-26a-2-3p, hsa-miR-1322, hsa-miR-520d-3p, hsa-miR-3138, hsa-miR-367-3p, hsa-miR-3118, hsa-miR-130a-3p, hsa-miR-4254, hsa-miR-25-3p, hsa-miR-21-3p, hsa-miR-569, hsa-miR-26a-1-3p, hsa-miR-4282, hsa-miR-593-3p,
hsa-miR-513a-3p, hsa-miR-495-3p, hsa-miR-29a-3p, hsa-miR-16-2-3p, hsa-miR-1302, hsa-miR-27b-3p, hsa-miR-581, hsa-miR-195-3p, hsa-miR-654-3p, hsa-miR-1305, hsa-miR-3135a, hsa-miR-548k, hsa-miR-1200, hsa-miR-1184, hsa-miR-944, hsa-miR-548p, hsa-miR-19a-3p, hsa-miR-486-3p, hsa-miR-26b-3p, hsa-miR-23a-3p, hsa-miR-607, hsa-miR-545-3p, hsa-miR-122-3p, hsa-miR-642a-5p, hsa-miR-3184-5p,
hsa-miR-656-3p, hsa-miR-553, hsa-miR-199b-3p, hsa-miR-548x-3p, hsa-miR-516b-3p, hsa-miR-632, hsa-miR-301b-3p
